Compound: Lumefantrine
Species: Homo sapiens
Database: DSigDB
Evidence: PubChem bioassay activity

Targets (2):
- AHR (aryl hydrocarbon receptor): AhR Potency (uM) 23.7101 uM; Potency 26.6032 uM
- ESR1 (estrogen receptor 1): Potency 23.7101 uM
